# phosphorylationinduced

Organism: Homo sapiens
Source: Harmonizome dataset GeneRIF Biological Term Annotations
Set type: biological term
Association: gene-biological term associations from literature-supported statements describing functions of genes
Measurement: association by literature curation

Genes (12):
RB1, CBLB, PLEKHG5, EIF4E, MAPK1, PGR, CBLC, DAZ1, DAZAP1, STK39, SLC12A2, EIF4EBP2
